# Iron Ion Transmembrane Transporter Activity (GO:0005381)

Organism: Homo sapiens
Source: Enrichr library GO Molecular Function 2026
Set type: genes annotated to a Gene Ontology molecular function
Resource: http://www.geneontology.org/

Genes (9):
- SLC11A1 (solute carrier family 11 member 1)
- SLC39A14 (solute carrier family 39 member 14)
- SLC25A28 (solute carrier family 25 member 28)
- SLC40A1 (solute carrier family 40 member 1)
- TTYH1 (tweety family member 1)
- MCOLN2 (mucolipin TRP cation channel 2)
- SLC25A37 (solute carrier family 25 member 37)
- MCOLN1 (mucolipin TRP cation channel 1)
- SLC11A2 (solute carrier family 11 member 2)
